hypouricemia, renal 1
Homo sapiens, GenCC gene-disease validity submissions

Identifier: MONDO:0020728

Genes (1):
- SLC22A12 (solute carrier family 22 member 12): strong (autosomal recessive, Labcorp Genetics (formerly Invitae)) PMID:14694169 PMID:16678460; strong (autosomal recessive, PanelApp Australia) PMID:14655203 PMID:26821810
